# response to iron(III) ion (GO:0010041)

Organism: Rattus norvegicus
Source: miEAA, GO Annotations indirect mature

microRNAs (1):
rno-miR-1-3p
